Phenotype: normal growth on myxothiazol
Species: Schizosaccharomyces pombe
Database: PomBase single-locus phenotype annotations
Description: A phenotype in which vegetative cell population growth is normal (i.e. indistinguishable from wild type) in a medium containing myxothiazol.
Identifier: FYPO:0005884
Synonyms: normal cell population growth in presence of myxothiazol; normal cell population growth on MXT; normal cell population growth on myxothiazol; normal vegetative cell population growth on myxothiazol
Parent terms: is a normal vegetative cell population growth

Genes whose perturbation gives this phenotype (11):
- ctt1 (catalase A): ctt1delta (deletion, cell growth assay) PMID:27005325
- egt1 (ergothioneine biosynthesis protein Egt1): egt1delta (deletion, cell growth assay) PMID:27005325
- gcs1 (glutamate-cysteine ligase Gcs1): gcs1delta (deletion, cell growth assay) PMID:27005325
- gsa1 (glutathione synthetase large and small subunit Gsa1): gsa1delta (deletion, cell growth assay) PMID:27005325
- hmt2 (sulfide-quinone oxidoreductase): hmt2delta (deletion, cell growth assay) PMID:27005325
- pcs2 (phytochelatin synthetase): pcs2delta (deletion, cell growth assay) PMID:27005325
- sod1 (superoxide dismutase Sod1): sod1delta (deletion, cell growth assay) PMID:27005325
- sod2 (manganese superoxide dismutase): sod2delta (deletion, cell growth assay) PMID:27005325
- srx1 (sulfiredoxin): srx1delta (deletion, cell growth assay) PMID:27005325
- sty1 (mitogen-activated protein kinase Sty1): sty1delta (deletion, cell growth assay) PMID:27005325
- trx1 (thioredoxin Trx1): trx1delta (deletion, cell growth assay) PMID:27005325
